# nudt5

Organism: Homo sapiens
Source: Harmonizome dataset GeneRIF Biological Term Annotations
Set type: biological term
Association: gene-biological term associations from literature-supported statements describing functions of genes
Measurement: association by literature curation

nudix (nucleoside diphosphate linked moiety X)-type motif 5. This gene belongs to the Nudix (nucleoside diphosphate linked moiety X) hydrolase superfamily. The encoded enzyme catalyzes the hydrolysis of modified nucleoside diphosphates, including ADP-ribose (ADPR) and 8-oxoGua-containing 8-oxo-dADP and 8-oxo-dGDP. Protein-bound ADP ribose can be hazardous to the cell because it can modify some amino acid residues, resulting in the inhibition of ATP-activated potassium channels. 8-oxoGua is an oxidized form of guanine that can potentially alter genetic information by pairing with adenine and cytosine in RNA. Presence of 8-oxoGua in RNA results in formation of abnormal proteins due to translational errors. [provided by RefSeq, Aug 2013] (NCBI Entrez Gene Database, 11164)

Genes (3):
NUDT1, NUDT15, NUDT5
